# GATA2 (GATA binding protein 2)

Organism: Homo sapiens
Source: ChEA3 tissue library, retina
Content: genes co-expressed with the factor in samples of this tissue

Co-expressed genes (300):
RHOG, HMG20B, CARD10, TST, MRPL36, PIM3, STX10, APEX2, TTLL12, TMEM238, MCAT, DYNC2I2, MFSD12, DUSP9, TNFSF9, LENG9, PMPCA, MRM1, ZG16B, PSMA7, PLEKHF1, TEKTIP1, MID1IP1, MCRIP2P1, BIK,
GMEB2, PACSIN3, IFRD2, CYB5B, ACSF2, NTMT1, RAB26, MRM3, MVB12A, SLC39A1, PPAN, SRMS, EPHB4, PRPS2, GEMIN4, FPGS, QPCTL, SLC43A3, PLEKHH3, GMDS, BCL2L12, DNPH1, MRPS24, NDUFC2, LRFN4,
CENPB, ANKRD9, HOXC13, HSD3B7, RAB5IF, GOLPH3, ZBTB45P2, IMPA2, CPS1, BST2, MYPN, STK26, TSPO, GCHFR, UBL4A, OSBPL5, RPS24P17, HOXC5, AGFG2, PCSK9, PRSS21, RCC1L, HOXC10, PAGE1, OGFR,
MAGEB2, HOXA11, PKP3, HOXA10, RP11-810P12.1, DDX54, HOXC11, ARRDC2, C11orf86, TLCD1, MISP, HOXA13, DDX28, RP11-748H22.1, SCO2, RP11-470B22.1, CT83, PSCA, ALPI, ALPP, H2AJ, AVPI1, HNRNPA1P33, ALPG, TRABD,
MAGEB6, MYC, AKAP8P1, HOXA10-HOXA9, MRPS35P3, C19orf33, CDYL2, EXOSC4, MAGEA3, WFIKKN1, MSLN, FOXN1, CTC-295J13.3, ASB9, PGAP2, RAP2CP1, SLX9, S100P, TRAF4, SLC12A3, FARSA, CH17-38B12.4, PON2, TLX3, RP3-406C18.1,
STUM, RPL8, YAP1, ZBTB7B, SLC25A10, RP11-471M2.4, GDA, GPX1, MAGEA6, LY6K, AGPAT2, CLPP, TPT1P12, RRP1, TTC38, PDF, ART1, TCFL5, RP11-599B13.9, IFI30, RP11-313M3.1, SLC35A2, HOXA6, PNKDP1, POU2AF2,
MYO1E, PPM1G, ZFHX3, MRPS12, WRAP53, FTSJ1, PES1, BCAT2, TRAP1, RP11-762N20.1, SLC7A5P2, CD70, GLA, MCRIP2, RP11-680G24.4, MRI1, EBP, GRWD1, MRPL37, KCNK15, CCN5, MAGEA9, IGHV1OR15-4, RP11-361C13.1, PTGES,
POLD2, RGS19, CTU1, TMEM161A, SEC13, RP11-736N17.9, TPRA1, MCIDAS, NPY4R2, UNC45A, EXOSC5, TALDO1, PHB1, ECHS1, PRR34, FAM174C, SPINK6, LRRC45, AC006130.4, EIF1P4, MRPS34, SENP3, CYFIP1, BABAM1, HOXB6,
RITA1, GALK1, RPLP1, CIAO2A, PTDSS1, TESC, GFUS, ATP1B3, LDHAL6B, RPL18P13, RFXANK, LONP1, RP5-862P8.2, SLC25A39, CTD-2139B15.1, MRPL23, RRM1, PKN3, H2AC19, CAPG, COMMD5, ANXA2R, AC087762.1, COASY, LAMTOR2,
APEH, RNF225, CARS2, HHEX, GMPPB, NAPRT, SLC25A5, ESRRA, ATAD3A, SAC3D1, PIH1D1, PSMB4, KAZALD1, NAXE, MTND3P1, COLGALT1, MRPL17, RP11-144G6.13, PRR23A, RAB34, RP11-145E5.5, ENDOG, AC092570.1, RP11-460N20.3, HRCT1,
FOXL2, TMEM250, SNRPCP5, CITED4, ERGIC1, TFRC, LAGE3, B9D2, ALG8, MDH2, CD24P2, PRR25, WDR46, PRAC2, MYZAP, HAUS7, ZNF622, MAF1, BOLA2, RP11-561C5.4, LTBR, PRRG2, RP11-573D15.1, MAGEB17, TMEM102,
SSU72P6, NPY4R, DNMT3L, PDCD2L, ST6GALNAC4, RP1-169K13.3, MCU, EN2, MRPL12, BLVRB, PSMG1, CEBPB, UFSP1, PRELID1, DECR2, HSD17B10, SLC25A24P1, NR1H3, GUSB, SERPINB6, UQCRC1, CIMAP1B, RP11-775A1.2, ADAM15, KRT8P47
